Gene list: hemidesmosome
Species: Homo sapiens
Database: Harmonizome dataset GO Cellular Component Annotations 2015
Description: A cell-substrate junction that forms a point of contact between the basal surface of epithelial cells and the basal lamina. Morphologically resembles desmosomes; attached to intermediate filaments. (Gene Ontology, GO_0030056)
Link: http://amigo.geneontology.org/amigo/term/GO:0030056
Set type: cellular component

Genes (9):
ACTR3, PLEC, ITGB1, ITGA6, ITGB4, DST, ERBIN, JUP, COL17A1
